sites
Homo sapiens, Harmonizome dataset GeneRIF Biological Term Annotations

Set type: biological term
Association: gene-biological term associations from literature-supported statements describing functions of genes
Measurement: association by literature curation

Genes (1839):
GSK3B, RHBDF2, SETMAR, TCIRG1, CBL, CHRNE, PANK2, FADD, ZNF239, EPHA4, IDH3B, EZR, HRAS, CD58, CHMP3, CGB5, ZYX, VCAN, CD33, DAP3, RPS6KA5, AKTIP, P2RX3, PTPRN, MIR122,
TRPV5, TNFSF10, NR1I3, SRRM1, RFX3, CP, RBFOX1, RNF168, IFNB1, RPS19, CD40, MAP2K1, BMP7, SRCIN1, NR4A3, VPS29, FOXC1, CLEC1B, VEGFA, FCHO1, IL4, TOP1, KCNIP1, GHR, COL2A1,
DNM3, NIN, HTL, MME, PIK3CG, FGF1, HNRNPD, REST, LCP2, RAP1A, ORAI1, BLM, BRAF, SLC6A12, STT3B, RUNX1, SMG6, NEDD4, APOA4, SELENOW, GZMA, PPARG, ST14, NPPC, GJC1,
PCBP2, ADA2, BRINP3, TRPV4, KAT7, NEU1, CD59, IL23A, SRC, ERCC2, CXCL12, CDC42, PEA15, ACTR8, ORC1, BAX, ERBB2, S100A9, MC5R, COL4A5, SLC9A1, PTPA, IKZF3, CCL17, PARVB,
IL12A, MARCHF2, DSG1, SUMO1, KMT5A, SOD1, EDNRB, CERKL, GEMIN5, MCM3AP, WASF2, ICOS, TNFSF11, SFPQ, FCN3, BSN, PTBP2, HOXA6, C16orf89, JUNB, BCL11A, TERT, ACTG1, SLCO1B1, IL5,
YTHDC1, OTUB1, RAC1, GJB2, RBFOX2, TRAF3, TAS1R1, HPX, SLC6A2, FMR1, BRD4, CSF1R, COMT, LGALS1, ITK, CALB1, MYBPC3, PFKM, SCNN1B, CXCL6, CABP1, RPS9, HRH1, GCLM, TBP,
BMP6, LPA, NEK2, MBD2, MIR150, ITPA, AFDN, SPHK1, DSP, UPF1, ENAH, ECE1, ADRA2A, HOXD13, CCL2, LRP1, PRPF19, PTPRZ1, CSF3, TNFRSF12A, NRG1, AGO2, CXCR1, PRICKLE1, ING2,
OSTF1, CNGB3, RYR1, MCHR1, SMARCA5, PCDH10, KRAS, DRD2, SMARCAL1, ASB2, TLR4, TRRAP, IKZF1, POU1F1, RPSA, CLCN2, HTT, IL13, GPA33, LIMS1, FAP, TSC1, VIPR1, PADI6, XPA,
PDCD6, DHRS4, SELE, FOXP2, NRAS, MTUS1, BCL2, GLA, CHMP2A, MICB, P2RX7, NR0B1, TLX1, TAB2, BAP1, HAND1, EP400, BEST1, CSF2, UGT2B7, ABCG2, VCL, TLN1, PTGES, MIA2,
FXYD2, NTRK1, MMP9, DNASE1, MASP1, GLI2, SLC34A1, SATB1, SULT1E1, GP1BB, PRSS21, RP2, PLAA, TFAP2C, MPO, GP6, CSNK1D, HGSNAT, LTA, CD8B, FIG4, CARD11, LGALS2, SLC24A2, ARNT,
PABPN1, ITGB5, RBBP8, VAMP7, SPI1, NEWENTRY, CASP9, AFP, GPLD1, MATR3, SCN5A, SSRP1, FOXM1, ERVW-1, SOS1, SELPLG, TGM3, ZNF350, NXF1, JAK3, CXCL8, UBE2I, TYRP1, ARFGEF1, S1PR1,
DEFB4A, NTRK2, LMNA, HMGA1, F9, EIF4E, KPNA4, NOX1, CDKN1A, TLK1, E2F1, CCR4, ELANE, SMARCA1, STK11, HNRNPA2B1, FOS, TNFRSF10A, H1-3, MECP2, CNR2, ANXA2, DDB1, STAT6, BST2,
TRPS1, BCL6, F7, SCN8A, PPIA, POLK, CTSK, TNFRSF11A, RASSF1, GLRA1, ESRRG, RYR3, GTF2F1, SIGLEC5, APLP1, TNK2, CLDN2, HES1, ELF5, MAPKAPK2, EIF5, ARAF, MIR502, GNPTAB, METTL3,
PSME3, REV1, SSH1, GSTM2, FABP2, BABAM1, MIR134, PMEPA1, PLK1, ABCB1, PHF5A, HNRNPA1, CBX3, THBD, CCL15, SLC6A20, ARHGAP24, MIR548J, CLU, GUCY2C, ESR2, NSD2, BCL6B, STAG2, IRAK1,
GBF1, ALCAM, NLRP3, TRAK1, SRSF9, CLIP1, FANCI, FGB, ALDH1A2, RHOA, TGFBR2, KIF11, HHEX, PTPN12, KLRK1, PALLD, MIR155, ITGA4, FAS, TRPM7, TP73, IDS, MAOB, CCL5, MYCN,
KIR2DL2, FER, LAMA2, USP5, P4HB, CEBPB, PLK2, PLSCR3, ABCC2, ARRB2, MBP, DCLRE1C, DLG1, OPRM1, GSTA1, CSNK1E, CUX1, PROC, TRPV1, ACE2, MCM8, TFRC, ALB, KRT81, DDX53,
EPB41, MSN, TNFRSF11B, CD209, SP110, CDKN2A, APC, CCNA2, ZHX1, GGA1, ST3GAL1, FBN1, DDX5, SRSF7, KDM4A, RNF111, SOX2, NPR1, SRF, CD36, RACGAP1, SDC1, SUMO3, CORIN, CDC73,
CUL4A, VIM, NUCLEOLIN, DDX1, EYA2, CCR8, CALCRL, NFIA, SKIL, HDAC4, MAP3K3, AOC3, SKP2, PLAU, KCNH2, ATMIN, PSMD4, G6PD, APOBEC3G, PLAT, MMP2, TNFRSF10C, TAL1, ADAMTS13, CDK5,
PPARA, SSTR2, UHMK1, APOA1, NR2C2, JAK2, CCL4, APOL1, KALRN, BID, HLA-G, GGT2P, GABPA, NGB, C8G, CCDC88A, ATOX1, MIR1279, ELK1, GNE, PDHA1, NAAA, ZAP70, APCS, UGDH,
RNASEL, DNMT3B, KRT18, MCL1, MRE11, CCL7, REEP1, ERG, LGALS9, FURIN, TYMS, SMC1A, AP2B1, RPL19, MYO6, TALDO1, STAM2, LTBR, TRIM71, NANOG, MSH2, SAA1, SERPINB1, THY1, ADAMTS1,
MIR135B, LNPEP, DHX9, ADAM17, PCNA, PCOLCE, ENG, F2, PDF, YWHAZ, VDR, GATA2, MAGI3, F8, SLC28A3, ESYT2, AMY1A, ABCA1, EPHB3, PI3, NFKBIZ, MYH9, EP300, KIR2DL3, HIF1AN,
USP7, SLC12A6, AHSP, UTS2R, CNN1, MIR34A, GABRB3, MSH3, SCNN1G, CD34, TAS1R3, FABP1, MIRLET7A1, ANGPT2, FHIT, TRMT5, XRCC1, ITGB2, CD46, KDR, CTSL, SLC67A1, CMTM1, LTB, C1QC,
IL10RB, DLD, CRYAA, PTPRO, GABPB1, EIF4H, SLAMF1, NKX3-1, BTK, CREBBP, GAST, HRG, HNF4A, OGG1, TRAF1, ADORA2A, BBC3, LRP6, SEMA6A, RAB8A, UBE3A, COL1A2, NME1, SIN3A, APPL1,
IKBKG, CHRNB4, PREB, ADGRE5, RHOH, NOD2, SDHB, SDC4, COL4A4, GCNT1, NUP210, XPC, CNTF, ANXA5, USP16, TREML1, APOL6, CPT1A, NHEJ1, CDX2, LRRK2, MMP26, DAP, MET, KIRREL1,
ADAM10, SMARCA4, NABP2, HSD17B10, NAMPT, KLF15, CCR1, PRORP, COG8, FGA, FFAR2, SSBP1, VTN, UIMC1, NPM1, CHRM2, CFH, VCAM1, ATF1, SFTPD, GHSR, ITGB3, PIP5K1B, VIL1, KCNB1,
TNRC6C, ING4, TFAP2A, NR1H4, TMPRSS2, STT3A, FEZF2, FOLH1, ETV4, HEXIM1, CFLAR, CHEK2, XCL1, SUOX, PXN, HTR7, IGF2, NBN, PACS1, APOE, ADRB2, SEMA4D, UTP3, CTNNB1, ALKBH1,
CHRNB2, WNT3A, APLF, SLC16A1, GCSAM, RFWD3, MIR130A, AQP4, GEM, NEIL1, MAP3K5, IRF3, FARSB, CCND1, RARB, CD247, SUB1, TUBA1A, MYO18A, SPPL3, PAGR1, CTTN, SON, RFX1, MCAM,
RUNX2, RAD52, LOXL1, MIR186, SLCO1C1, IL10, APOD, TYMP, CDA, AMPH, CHMP1A, CHRNA3, GTF3C1, ALPP, MAPK1, HBG1, CRCP, STK3, A2M, HERC2, ATP7B, SNRNP70, NOTCH1, SPARC, TLR9,
COL3A1, SEH1L, ZEB1, DSG3, XRCC4, ANGPTL3, CRIPTO, PAX3, SMAD5, TRIM33, CADM3, RPP40, GNRHR, MCM9, SCAMP3, C4BPB, MOCS2, FBXW7, CLOCK, H4C16, LMAN2, LDHB, IL1B, PEMT, YY1,
MICU2, C1QB, GCM1, NUP62, ITIH4, BRIP1, FSHR, SFTPC, S100P, NKX2-1, CPSF6, IL23R, GMEB2, CD274, DISC1, RPA2, PDE3A, DMPK, NCMAP, CENPC, TERF2, CTCFL, GMNN, NEDD4L, SERPINA6,
PPP5C, ACAN, CDK2, ILF3, NFIL3, ATF6, ST8SIA1, PRSS1, KRIT1, CD8A, CSK, IL15RA, PPP1R14A, BPIFA1, YWHAG, SLC2A4, ABL1, RAPH1, NOS2, PYCARD, SLC25A20, PRKCE, IGF2R, ABCD2, HSD17B7,
IL15, TH, PUS10, AGO1, CASP1, ALX3, CLEC2D, TERF1, PCAT4, CXCL10, FN1, CTSA, PSEN1, FSHB, SEC23IP, GZMH, AFF2, PPP1R10, POLR2A, PPOX, NUMA1, PRKACA, RAD17, AHR, PITX3,
CAMK2D, CXCR3, REG4, LCT, C5, UGT1A4, TNIP1, RECQL4, PLG, CEBPA, HSPB1, AURKA, MC1R, DNMT3A, ECM1, MDM2, PTPN1, RAMP1, BNC2, CDC34, C3, FOXP3, LAG3, HTRA2, LPL,
FTH1, CAMK1, BMI1, MAP3K11, APLP2, HSD17B12, APP, COL1A1, APOBEC3F, ERCC6, HDAC1, GSN, NGFR, DEK, GPAM, EDNRA, MC3R, LYZ, NRP1, CXCL13, PECAM1, CFL1, HTN3, MAPRE1, HSF1,
XAF1, SEC16A, NR5A2, CD28, MAP1A, PTGIR, OCRL, ADCY5, SLC13A2, GRM5, UHRF1, CEACAM3, CR2, KRT8, CBS, RNF180, ACHE, PBRM1, BRCA1, INTS6, FKBP4, CDK1, PER2, CHRNA4, POLD1,
PLD1, HSPA8, RAD21, KAT5, GPR55, CACNA1H, CYP21A2, RNF169, SAMHD1, PLAUR, EFNB2, SPINK5, CRY2, CD44, IKBKB, DCLK1, ARF6, CASP3, H1-1, CFB, FZD5, UBTF, GEMIN2, RECQL5, SRSF2,
PTX3, TSHR, CDC25C, RAD51D, SPINK1, SCARB1, LEMD3, CETP, WWC1, MAP1LC3A, NR1H2, SLC6A3, ICAM4, TAP1, MICU1, ERP29, SQSTM1, CHUK, ATP4A, PTEN, SCARB2, SGPL1, RILP, WASL, SERPINA1,
XIST, SLC6A5, NR1I2, FZD8, EIF1, SCNN1A, TNF, MSH6, HIRA, EGR1, SNAP23, PTHLH, PTN, ARHGAP26, TDG, SLCO2B1, MAP3K7, WT1, LAMA3, PLAGL1, FZD6, CSF2RB, CD38, PRKCB, SLC7A9,
ZNF652, SGK1, IFIT3, PRNP, AKT1, IGFBP3, NEDD1, IRF4, MCFD2, LDHA, FERMT3, TNFRSF13C, PADI4, HSD17B2, GH2, ADRB1, INS-IGF2, CACNA1A, PSAP, POM121, PMAIP1, GALR3, KRT15, PDYN, CYP2C19,
MMP14, ILF2, CCNT1, PF4, DHX32, SORBS2, CAV1, PNPLA2, GABRG2, F10, DMD, RAD50, FRA16D, ATG14, ABCC1, OAS1, CCKBR, CASQ2, CLN3, TANK, NOD1, ACKR3, NNAT, RN7SK, CFTR,
CGB1, SLC15A1, IL1A, SERPINE1, GRIK2, LEP, ITGAM, UCP3, THBS1, XRCC5, H1-2, RPA1, FCN2, TICAM1, ATP1A3, TCF7L2, U2AF2, IL11, SLC22A5, MYB, ZBTB14, NPFFR2, TNC, LIF, CD19,
CDC25B, C1S, ATF4, EGR3, CDK9, ACE, BMAL1, FPR1, CARTPT, LAT, SS18, AR, NAT1, MEF2A, MRC2, CYP3A4, GP1BA, LOXL4, CREB1, TOPBP1, MAP3K20, TYR, CHRM4, CD2, LMO2,
CD276, KIR2DS4, ITGA5, TNPO1, ARF1, SULT1A1, FUS, CDH2, IFNGR1, GRK5, TREM1, ELF1, FAN1, ZBTB16, SLC6A4, ICAM3, LCN1, MUC2, GPER1, MYO10, EIF4G1, NR5A1, WNK1, SSB, TP53BP1,
EEF2K, IGH, EDEM1, NR2E3, ITGA2B, AKT3, SRR, KCNJ1, GATA6, KDM4B, RUVBL1, CCR6, NLK, YBX1, RANGAP1, BCKDHB, KLF6, HOXA10, C4BPA, RBM5, NPR2, TBXA2R, MCPH1, SEC31A, CAMK2B,
RBPJ, CYP19A1, BCHE, RIPK1, NR2C1, PRDM1, TRPC4, ABCE1, PAX8, HFE, ASIC2, REG1A, TBC1D3, S100A1, CASR, ATXN2, S100A8, F11, RFX5, DMTN, HCFC1, FLI1, C8B, CRHR1, CYP1B1,
SMARCA2, ILK, P3H2, RC3H1, DNMT3L, ADAMTS4, C1R, SLPI, LASP1, CRYBB2, CLDN4, HAVCR1, GRB2, DICER1, RELA, SASH1, FOXO3, TRIM5, PDK2, KLK11, RFXAP, GAS1, ANO7, STAT1, TBC1D1,
TRPA1, IL1RN, IDH3G, CHST14, SULT2A1, SMAD3, PDLIM1, ADORA2B, KIR2DS2, VPS4A, RAD18, GNRH1, PROS1, ECPAS, IQGAP1, SREBF1, CSNK2B, NECTIN1, HNRNPU, VWF, SNRNP200, LTC4S, RIGI, HBEGF, GRB7,
KCNQ1, NONO, SPRY2, STAR, TGFBR3, NCF1, ATP5F1B, TLR1, ATR, PEX26, RAD51B, CRYGB, ATAD5, CACNA1C, BSG, IL3, PLP1, FANCG, FOLR2, TIAM1, HOXA9, PPP2CA, CHEK1, KIR3DL1, SPRTN,
CHRM1, MIR155HG, CIITA, CRP, TGFA, GATA3, F13A1, TERF2IP, PTH1R, C3AR1, GHRL, DPYSL2, RAD54B, PRTN3, EPB41L3, MAPK3, BAD, FASLG, FOXL2, SPN, PUS1, UBB, FLT3, MAPK8, HSPA1A,
EPHB1, ALYREF, HSP90AA1, NR4A2, BRCA2, MC4R, CRY1, SOCS3, POU5F1, CRYAB, GAB2, MYL12B, GABRA1, COL4A3, RECQL, TNFSF13B, FBXL12, TXN, AGER, SNRNP48, ZFP36, SELP, KDM4D, POU2F1, HMGN1,
EFEMP1, SNCA, RDH10, TIRAP, KAT2B, CTSB, F11R, DSTN, IL6, DPP4, FADS1, TMPRSS11D, CLEC4M, CADM4, HSPA6, EED, QSOX1, PRKN, CSF3R, BAZ1A, KLK3, PRDX1, TMCO5A, NCF4, ATXN3,
ITGB1, BMP4, SORCS1, TPO, PI4KB, AGT, ENPP7, SLC29A2, CYP2D6, KRT35, GCC2, HLA-A, LTF, STIM1, ZCRB1, ABCA4, RET, MGMT, INPPL1, GAB1, GRB14, SOD2, KMT2A, HRH3, MDM4,
TNNC1, RXFP1, CUL5, POLD3, GZMB, SOCS1, CASP7, HUS1, CHD6, PRUNE1, UGT1A10, SNAP29, FGG, INTS3, UBD, MAP3K1, H1-5, EMSY, JUN, NFATC1, WEE1, P2RX2, RSAD2, CCR5, CCR3,
LYN, EZH2, PODXL, CNOT12, FXYD1, ABCC6, PSIP1, TICAM2, ELP3, HABP2, NSD1, MAPT, TGM2, CCL18, ALOX5, DRD4, IRF2, MAPK12, RNF8, INSIG1, ARSA, VLDLR, NCF2, SPTB, ABCG1,
RAF1, UGT1A1, NFATC2, HMOX1, PTPN11, CD2AP, FANCD2, CXCR4, TOP2A, FST, TAP2, INSR, TCF12, SMN1, APOB, SMAD2, SLC11A1, GPC1, SRSF5, ERBB3, HIF1A, PARN, UBC, ERBB4, BACE1,
RBAK, ACR, ICAM2, SEMA3A, MYD88, CCL21, KLF16, POLN, ZP4, F5, EBF1, ACSL1, ADAM33, P2RY2, TNNI3, SPAST, MPL, CYP2A6, CGA, MRAP, CYP24A1, MEIS1, E2F2, SPDEF, CHMP4C,
ADAM12, MSRA, ITGAV, PLA2R1, ATM, TLR2, MSLN, CKAP2, SLC46A1, PCNT, PAXIP1, MAPK14, COP1, FCAR, RUNX1T1, LUZP4, SLC29A4, PTGS2, CADM1, CHST2, MCM2, MICA, XAGE1B, PIGR, CASP6,
LONP2, SPAM1, A4GALT, TAF1, PIK3CA, IL21R, GFI1, XRCC3, LINGO1, FOXA1, CRK, MEP1B, C1QBP, GH1, TOB1, CALML5, ITGA7, FOLH1B, PSCA, ACBD3, IL16, CHMP4B, CCL20, JUND, EIF4G2,
NTHL1, MIR34C, KIT, HPSE, IDH3A, ITGB7, SPTA1, PRKDC, GBA1, PCBP1, ICAM1, HSP90AB1, MLH1, MIRLET7B, AXL, TNKS, PTPN20, MIR29A, TTR, CYP2C9, HDAC5, IL31, ARHGEF1, CHD7, GRIK5,
CD164, CRH, IRF5, WRN, GABRB2, TGFB1, PIK3CB, FLNB, TNFAIP6, GALNT1, FLT4, CYP1A2, FYN, ATP1A1, HGF, MMP3, SLC22A6, TJP1, COL18A1, WFS1, MC2R, TMEM18, EIF6, MAP2K4, MAML2,
GRSF1, PTK2, GLI1, CASP8AP2, ZP3, ALG2, NUF2, TRPV6, MMP13, RTP1, MCM4, RALGAPA2, CCR2, CGB3, ADAR, PHOX2B, SFN, OFD1, PTBP1, FYB1, RPTOR, ACP5, LMAN1, MIR548M, SH3BP1,
YWHAB, BCL2L11, POP1, PLXNB1, TSG101, INO80, PRPS1, ESR1, PGR, SP3, SHBG, MYC, DEFB103B, CDC6, STAT3, RHD, LGALS3, NPC2, VEZF1, DLC1, HAVCR2, TIMP2, TNFAIP3, CSF1, POU2F3,
DYRK1B, SLC29A1, SMAD4, FOSL1, ACKR1, ITGA2, EGFR, MT-TS1, MBD4, MAP2K2, POLH, CHRNB3, EDN1, PLD2, MTHFR, BECN1, GMEB1, LRRFIP2, CCND2, ITGAL, PPP6C, CHAT, SUMO2, ACTB, CDC5L,
ADAMTS5, RAD51, PNKP, PRKCQ, CD151, GPX1, SF3B1, HNF1A, TCF3, PTPN21, POLL, GC, SPIB, EPS8, CDH1, SERPINF1, H19, TARDBP, ARFGEF2, SCN1A, LILRB1, PRKD2, FLOT2, SEC23A, PRKCA,
ZNF217, ENTPD2, ADORA1, MACROH2A1, FCGR3A, RBBP5, PCSK9, MMP12, TSC2, AKAP9, DBF4, GREB1, CX3CL1, IL22RA2, TAB1, MEN1, NRIP1, REXO4, HLA-B, H2AX, ATP7A, ADIPOQ, C1QA, CDT1, MADD,
AHCYL1, NODAL, AKR1C2, TTN, FECH, RGS2, DKK1, PACS2, DTL, PHLDB2, GTF2IRD1, BMP2, DROSHA, SRSF1, PI16, GPR17, SNAP25, XIAP, NUDC, BAK1, CA2, PIKFYVE, CHD1L, FLT1, PDX1,
SLC22A1, FBLIM1, CDC37, DDB2, L1CAM, FEN1, NQO1, GATA1, ADA, IFNAR1, MAGEC1, DCPS, LEPR, CYP1A1, H3-4, SOX10, EPO, CKS1B, VAV2, TP63, INS, FLNA, VIP, DCK, INHA,
TF, PIWIL2, MAZ, ATG9A, POR, XRCC6, YIPF5, DCC, PPP1R12A, RPS6KB1, CD47, NFKB1, ANXA7, IL18, PRKCD, FBH1, REN, PABPC1, NIPBL, PAK2, IRF1, SLC34A3, SMN2, ABCC4, ACVR1B,
CRTC1, SFTPB, NFE2L2, PIM2, CRYGD, NCAM1, ANKK1, HELQ, S100A11, LMTK2, MUC1, NAGA, CD1D, MAP2K7, SERPING1, TOP2B, RAD1, CHTOP, KLF4, DNMT1, LEF1, HBB, CPM, MBL2, SP1,
NOS3, ERCC1, MCOLN1, RDM1, ERO1A, KDM3A, RIDA, PINX1, LRP5, TBC1D4, PARP1, IRS1, CFI, MIR26B, INSIG2, EIF4EBP1, SFTPA1, HLA-DQA1, HLA-C, MCM10, CGB2, E2F4, TP53BP2, IFNG, HNRNPL,
FCER2, SOX6, SOX9, CTSD, VAC14, HMGA2, SETX, ACTN1, ETS1, PROCR, CDC7, ETS2, NR1H3, SPON1, CYP17A1, SLBP, TACR1, MPP1, SLC22A8, CD3G, FADS2, PKHD1, ITGA3, PRKCZ, BARD1,
U2AF1, CCL3, TTK, ERCC5, WRNIP1, MCM3, DBNL, MUC4, F2R, WAS, SLC2A1, EPAS1, KDM1A, ZRANB2, IRF7, CTCF, MEF2C, APEX1, MDC1, ADAM19, MTDH, PGF, FGF20, SOD3, TBC1D5,
IL22, PALB2, AMFR, TGIF1, CTBP1, FBLN5, FGF2, NDC80, PPM1L, VCP, PIN1, SPP1, CISD1, CCNE2, POLB, DLG5, CSNK2A1, CXCR2, PIM1, SMC3, GJA1, TRIP6, MBNL1, CCNE1, RAD9A,
ATRIP, ERCC4, PIWIL1, SKA3, E2F6, CD40LG, TP53, FUT7, THBS4, TFPI2, ELAVL1, FOXC2, CLN5, PPP1R8
